# immunodeficiency 121

Organism: Rattus norvegicus
Source: Alliance of Genome Resources disease annotations
Evidence codes: IEA electronic annotation

A severe combined immunodeficiency that is characterized by T-, B-, NK+/- severe combined immunodeficiency associated with failure to thrive, erythrodermia, diarrhea, and alopecia and that has material basis in heterozygous mutation in the PSMB10 gene on chromosome 16q22.

Associated genes (1):
- Psmb10 (proteasome 20S subunit beta 10): implicated via orthology, IEA based on PSMB10 (Hsa)

Identifier: DOID:0061087
Synonyms: IMD121; immunodeficiency 121 with autoinflammation
Parent terms: is a autosomal dominant disease; is a severe combined immunodeficiency
